microRNA set: phosphatidylserine binding (GO:0001786)
Species: Mus musculus
Database: miEAA, GO Annotations indirect mature

microRNAs (141):
mmu-let-7b-5p, mmu-let-7e-5p, mmu-miR-105, mmu-miR-10a-5p, mmu-miR-10b-5p, mmu-miR-1187, mmu-miR-1192, mmu-miR-1194, mmu-miR-1195, mmu-miR-1198-5p, mmu-miR-1199-5p, mmu-miR-124-3p, mmu-miR-1264-3p, mmu-miR-129-1-3p, mmu-miR-129-2-3p, mmu-miR-139-5p, mmu-miR-142a-3p, mmu-miR-149-5p, mmu-miR-150-5p, mmu-miR-15a-5p, mmu-miR-17-5p, mmu-miR-181a-5p, mmu-miR-1896, mmu-miR-1903, mmu-miR-190a-5p,
mmu-miR-1912-3p, mmu-miR-1928, mmu-miR-1930-5p, mmu-miR-1931, mmu-miR-1933-3p, mmu-miR-1971, mmu-miR-1981-5p, mmu-miR-19b-3p, mmu-miR-1a-3p, mmu-miR-203-3p, mmu-miR-204-5p, mmu-miR-211-5p, mmu-miR-212-3p, mmu-miR-216a-5p, mmu-miR-216b-5p, mmu-miR-221-3p, mmu-miR-222-3p, mmu-miR-223-3p, mmu-miR-24-3p, mmu-miR-26a-5p, mmu-miR-290a-5p, mmu-miR-291a-3p, mmu-miR-291a-5p, mmu-miR-291b-5p, mmu-miR-292a-5p,
mmu-miR-294-3p, mmu-miR-295-3p, mmu-miR-298-5p, mmu-miR-299a-3p, mmu-miR-301b-3p, mmu-miR-302a-3p, mmu-miR-302b-3p, mmu-miR-302c-3p, mmu-miR-302d-3p, mmu-miR-3064-3p, mmu-miR-3064-5p, mmu-miR-3065-5p, mmu-miR-3067-5p, mmu-miR-3074-2-3p, mmu-miR-3082-5p, mmu-miR-3084-3p, mmu-miR-3085-3p, mmu-miR-3087-3p, mmu-miR-3089-5p, mmu-miR-3092-3p, mmu-miR-3094-5p, mmu-miR-3097-5p, mmu-miR-30a-5p, mmu-miR-30b-5p, mmu-miR-30c-5p,
mmu-miR-30d-5p, mmu-miR-30e-5p, mmu-miR-3106-5p, mmu-miR-3110-5p, mmu-miR-323-5p, mmu-miR-324-3p, mmu-miR-329-3p, mmu-miR-335-3p, mmu-miR-338-3p, mmu-miR-339-5p, mmu-miR-340-5p, mmu-miR-343, mmu-miR-3470b, mmu-miR-3471, mmu-miR-3473c, mmu-miR-34a-5p, mmu-miR-34b-5p, mmu-miR-362-3p, mmu-miR-376c-3p, mmu-miR-384-3p, mmu-miR-384-5p, mmu-miR-411-5p, mmu-miR-425-5p, mmu-miR-466a-5p, mmu-miR-466d-5p,
mmu-miR-466e-5p, mmu-miR-466f-3p, mmu-miR-466h-3p, mmu-miR-466i-3p, mmu-miR-466i-5p, mmu-miR-466k, mmu-miR-466l-5p, mmu-miR-466m-3p, mmu-miR-466o-3p, mmu-miR-466p-5p, mmu-miR-467f, mmu-miR-495-3p, mmu-miR-509-5p, mmu-miR-5101, mmu-miR-511-3p, mmu-miR-5125, mmu-miR-5127, mmu-miR-5135, mmu-miR-541-5p, mmu-miR-546, mmu-miR-574-5p, mmu-miR-582-3p, mmu-miR-653-5p, mmu-miR-665-3p, mmu-miR-669f-3p,
mmu-miR-692, mmu-miR-693-5p, mmu-miR-696, mmu-miR-706, mmu-miR-709, mmu-miR-713, mmu-miR-742-3p, mmu-miR-758-3p, mmu-miR-760-3p, mmu-miR-770-3p, mmu-miR-7b-5p, mmu-miR-804, mmu-miR-876-5p, mmu-miR-880-3p, mmu-miR-9-5p, mmu-miR-99b-5p
